Organism: Macaca mulatta
Source: Gene Ontology annotations
Aspect: biological process
Evidence codes: IBA biological aspect of ancestor

Genes annotated directly (1):
- FN1 (fibronectin 1): involved in, IBA

Further genes annotated to more specific terms (22):
CTTN PTPRK TAOK2 RHOD THY1 ACTN1 SRC PEAK1 WHAMM RCC2 ACTN3 BCR THSD1 FERMT2 PIP5K1A LAMC1 CORO2B PLEC F6PXT8 CDH11 ACTN2 ITGB4

GO term: cell-substrate junction assembly
The aggregation, arrangement and bonding together of a set of components to form a junction between a cell and its substrate.
Identifier: GO:0007044
Parent terms: is a cell junction assembly; is a cell-substrate junction organization
Child terms with annotated genes: hemidesmosome assembly (4); focal adhesion assembly (18)
